TUBG1
Homo sapiens, miEAA, NPInter precursor

microRNAs (3):
hsa-mir-99a hsa-mir-148b hsa-mir-26a-1
